Pathway: interleukin-4 signaling pathway
Species: Homo sapiens
Database: Rat Genome Database Pathway Ontology annotations
Description: Interleukin-4 is a member of the interleukin 2 family of cytokines whose signaling is important for the differentiation of naive T helper cells.
Identifier: PW:0000912
Synonyms: Il-4 signaling pathway
Parent terms: is a interleukin-2 family mediated signaling pathway
Evidence codes: EXP inferred from experiment

Genes annotated directly: EXP from PID (64):
AICDA AKT1 ALOX15 ARG1 BCL6 CBL CCL11 CCL17 CCL26 CD40LG CEBPB COL1A1 COL1A2 DOK2 EGR2 ETS1 FCER2 FES GRB2 GTF3A HMGA1 IGHE IGHG1 IGHG3 IL10
IL13RA1 IL13RA2 IL2RG IL4 IL4R IL5 INPP5D IRF4 IRS1 IRS2 ITGB3 JAK1 JAK2 JAK3 LTA MAPK14 MTOR MYB MYBL1 OPRM1 PARP14 PIGR PIK3CA PIK3R1 PTPN6
RETNLB RPS6KB1 SELP SHC1 SOCS1 SOCS3 SOCS5 SP1 SPI1 STAT5A STAT5B STAT6 TFF3 THY1
